# protein serine/threonine kinase activity

Organism: Schizosaccharomyces pombe
Source: Gene Ontology annotations
Aspect: molecular function
Evidence codes: EXP inferred from experiment; IBA biological aspect of ancestor; IDA direct assay; IEA electronic annotation; IGI genetic interaction; IMP mutant phenotype; ISO sequence orthology; ISS sequence or structural similarity; NAS non-traceable author statement; TAS traceable author statement

Catalysis of the reactions: ATP + protein serine = ADP + protein serine phosphate, and ATP + protein threonine = ADP + protein threonine phosphate.

Genes annotated directly (58):
- ark1 (aurora kinase): enables, IDA (has input bir1) PMID:11950927; IDA (happens during mitotic M phase; has input cnd2; part of positive regulation of mitotic chromosome condensation) PMID:21540296; IDA (has input cnd2) PMID:21633354; IDA PMID:21712547; 14 more
- atg1 (autophagy serine/threonine protein kinase Atg1): enables, IDA (has input atg1; part of macroautophagy) PMID:32909946; IEA; IBA
- bub1 (protein kinase Bub1): enables, IDA (has input hta1) PMID:29769606; IEA
- cdc2 (cyclin-dependent protein kinase Cdk1/Cdc2): enables, IDA (happens during mitotic metaphase; has input nsk1) PMID:21965289; EXP (happens during meiosis I/meiosis II transition; has input clr4; part of regulation of heterochromatin organization) PMID:36408846
- cdc7 (serine/threonine protein kinase SIN pathway Cdc7): enables, EXP (happens during mitotic anaphase B; has input cdc11; occurs in mitotic spindle pole body; part of septation initiation signaling) PMID:12546793; IMP (part of septation initiation signaling) PMID:8039497; EXP (happens during mitotic anaphase B; occurs in new mitotic spindle pole body; part of septation initiation signaling) PMID:9420333; IEA; 1 more
- cdk9 (P-TEFb-associated cyclin-dependent protein kinase Cdk9): enables, IDA PMID:12475973; EXP (has input rpb1) PMID:22508988
- cdr1 (serine/threonine protein kinase (NIM1 family) Cdr1/Nim1): enables, IMP (happens during cellular hyperosmotic salinity response; has input cdr1) PMID:28924043; EXP (happens during mitotic G2 phase; has input wee1; occurs in medial cortical node) PMID:29514920; IDA (has input wee1; occurs in Cdr2 medial cortical node complex) PMID:31644361; IDA (has input wee1; part of positive regulation of G2/M transition of mitotic cell cycle) PMID:7681363; 4 more
- cdr2 (serine/threonine protein kinase Cdr2): enables, EXP (has input cdr2; part of positive regulation of G2/M transition of mitotic cell cycle) PMID:19474789; EXP (happens during mitotic G2 phase; has input wee1; occurs in medial cortical node; part of positive regulation of protein localization to medial cortical node) PMID:29514920; IGI with wee1 (has input wee1; part of positive regulation of G2/M transition of mitotic cell cycle) PMID:9843572; IEA; 1 more
- cds1 (replication checkpoint kinase cds1): enables, EXP (has input hsk1) PMID:11027263; IDA (has input wee1; part of mitotic DNA replication checkpoint signaling) PMID:11313465; IDA (happens during mitotic G1 phase) PMID:12960401; IDA (has input cds1) PMID:16618806; 10 more
- chk1 (protein kinase Chk1): enables, IDA PMID:10825192; IDA (has input cdc10; part of negative regulation of transcription by RNA polymerase II; part of mitotic DNA damage checkpoint signaling) PMID:24006488; IDA (has input wee1; part of mitotic G2 DNA damage checkpoint signaling) PMID:9034337; IDA (has input cdc25) PMID:9774107; 3 more
- cka1 (serine/threonine protein kinase Cka1): enables, IDA (has input swi6) PMID:19136623; EXP (has input swi6) PMID:25332400; IDA (has input rrn7; part of negative regulation of transcription by RNA polymerase II) PMID:25410910; IDA (has input tel2) PMID:27935167; 8 more
- cki1 (serine/threonine protein kinase (CK1 family) Cki1): enables, IDA PMID:8125945; IDA PMID:8163505; IDA (has input its3) PMID:9873063; IEA; 1 more
- cki2 (serine/threonine protein kinase (CK1 family) Cki2): enables, IMP PMID:8163505; IEA; IBA
- cki3 (serine/threonine protein kinase (CK1 family) Cki3): enables, IMP (has input tea1) PMID:26525038; IEA; IBA
- ckk2 (calcium/calmodulin-dependent (CaMKK) protein kinase kinase Ckk2/Ppk34): enables, IGI with ssp2 (happens during cellular response to nitrogen starvation; has input ssp2; part of regulation of extent of cell growth; part of negative regulation of TORC1 signaling) PMID:25639242; IEA; IBA
- csk1 (cyclin-dependent kinase-activating kinase Csk1): enables, IDA (has input cdc2; part of positive regulation of G2/M transition of mitotic cell cycle) PMID:10226032; IDA (has input mcs6; part of positive regulation of transcription initiation by RNA polymerase II) PMID:10226032; IDA (has input cdk9) PMID:16428435; IDA PMID:22508988; 2 more
- dsk1 (SR protein-specific kinase Dsk1): enables, IDA (has input srp2) PMID:10629038; IDA (has input srp1) PMID:10629038; IDA (has input prp2) PMID:10629038; IDA (has input srp2) PMID:12186627; 56 more
- fin1 (NIMA-like serine/threonine protein kinase Fin1): enables, IDA (occurs in cytoplasm; part of positive regulation of G2/M transition of mitotic cell cycle) PMID:22684255; IDA (happens during mitotic G2 phase; has input cut12; occurs in mitotic spindle pole body; part of positive regulation of G2/M transition of mitotic cell cycle) PMID:23333317; IEA; IBA
- gad8 (serine/threonine protein kinase (AGC family) Gad8): enables, IDA (part of positive regulation of conjugation with cellular fusion) PMID:12805221; IDA (has input fkh2) PMID:18235227; IDA (has input fkh2) PMID:21035342; IDA (happens during cellular response to nitrogen starvation; has input tor1; part of negative regulation of TORC2 signaling) PMID:24247430; 6 more
- gsk3 (serine/threonine protein kinase Gsk3): enables, IDA PMID:8524294; IEA; IBA
- hhp1 (serine/threonine protein kinase (CK1 family) Hhp1): enables, IDA (has input rec8; part of meiotic sister chromatid arm separation) PMID:20383139; EXP (has input sid4; part of negative regulation of septation initiation signaling) PMID:24055157; IDA (happens during meiotic prophase I; has input rec11; part of regulation of linear element assembly) PMID:25579976; IMP (has input rec11) PMID:25993311; 5 more
- hhp2 (serine/threonine protein kinase (CK1 family) Hhp2): enables, IDA (has input rec8; part of meiotic sister chromatid arm separation) PMID:20383139; EXP (has input sid4; part of negative regulation of septation initiation signaling) PMID:24055157; IDA (has input hhp2) PMID:24327658; IDA (has input cnp3) PMID:24327658; 6 more
- hsk1 (Dbf4(Dfp1)-dependent protein kinase Hsk1): enables, IDA (has input mcm2) PMID:10409743; IDA (has input hsk1) PMID:10409743; IDA (has input dfp1) PMID:10409743; IDA (has input mcm2) PMID:10411894; 18 more
- ire1 (serine/threonine protein kinase Ppk4): enables, IEA; ISO; IBA
- kin1 (MARK/PAR-1 kinase Kin1): enables, EXP (has input cdc15) PMID:29249658; EXP (has input cyk3) PMID:29249658; EXP (has input tea4) PMID:29249658; EXP (has input kin1; part of cell growth mode switching, monopolar to bipolar) PMID:29249658; 5 more
- ksg1 (serine/threonine protein kinase Ksg1): enables, IDA (has input gad8) PMID:12805221; IDA (has input pka1) PMID:15611161; IDA (has input psk1) PMID:22976295; EXP (has input puf3; part of negative regulation of nuclear-transcribed mRNA poly(A) tail shortening) PMID:41184513; 2 more
- lkh1 (dual-specificity): enables, IMP (has input srp1) PMID:17362205; IMP (has input tup11) PMID:20200159; IDA (has input rum1; part of negative regulation of G1/S transition of mitotic cell cycle) PMID:23376070; EXP (has input rsd1) PMID:26167880; 3 more
- mcs6 (transcription factor TFIIH associated cyclin-dependent protein kinase Mcs6): enables, IDA PMID:10226032; IDA (has input rpb1) PMID:22508988
- mek1 (meiosis-specific serine/threonine protein kinase): enables, TAS (has input cdc25) PMID:12482912; IDA (happens during meiosis I cell cycle phase; has input rdh54; part of positive regulation of reciprocal meiotic recombination) PMID:21084840; IDA (has input mek1) PMID:21084840; IDA (has input mus81) PMID:21084840; 2 more
- mph1 (dual-specificity protein kinase Mph1): enables, IDA (happens during mitotic metaphase; has input mad2; occurs in outer kinetochore; part of mitotic spindle assembly checkpoint signaling) PMID:22281223; IDA (has input mph1) PMID:22281223; IDA (happens during mitotic metaphase; has input spc7; occurs in outer kinetochore; part of mitotic spindle assembly checkpoint signaling) PMID:22521786; IDA (happens during mitotic metaphase; has input spc7; occurs in outer kinetochore; part of mitotic spindle assembly checkpoint signaling) PMID:22660415; 4 more
- nak1 (PAK-like kinase Nak1): enables, IEA; IBA; ISO PMID:12427731
- oca2 (serine/threonine protein kinase Oca2): enables, IDA PMID:20404084; IMP (has input cha4) PMID:20404084; IEA; IBA
- orb6 (serine/threonine protein kinase Orb6): enables, IDA (has input orb6) PMID:12646585; IDA (happens during mitotic interphase; has input sec3; part of cell tip growth; part of positive regulation of exocytosis) PMID:30726745; IDA (has input sec5) PMID:30726745; IEA; 1 more
- pat1 (serine/threonine protein kinase Ran1/Pat1): enables, IDA (has input ste11) PMID:10805744; IDA (has input ste11; part of negative regulation of conjugation with cellular fusion) PMID:8945514; IDA (has input mei2; part of negative regulation of cell cycle switching, mitotic to meiotic cell cycle) PMID:9062192; EXP (has input puc1; part of positive regulation of G1/S transition of mitotic cell cycle) PMID:9201720; 2 more
- pck1 (protein kinase C (PKC)-like Pck1): enables, IDA (has input cdc15; part of negative regulation of mitotic actomyosin contractile ring assembly) PMID:36749320; IEA; IBA
- pka1 (cAMP-dependent protein kinase catalytic subunit Pka1): enables, IDA (happens during cellular response to glucose stimulus; has input rst2; part of negative regulation of transcription from RNA polymerase II promoter by glucose) PMID:11739717; IDA (has input mei3) PMID:12664134; IDA (happens during cellular response to glucose stimulus; has input epe1) PMID:35171902; IEA
- plo1 (Polo kinase Plo1): enables, IDA (happens during mitotic M phase; part of positive regulation of septation initiation signaling) PMID:11250892; IDA (has input byr4) PMID:21131906; IDA (has input mid1; occurs in nucleus; part of positive regulation of mitotic actomyosin contractile ring assembly) PMID:21376600; IDA (happens during mitotic metaphase; has input dam1; part of positive regulation of mitotic sister chromatid biorientation) PMID:22375062; 8 more
- pom1 (DYRK family cell polarity protein kinase Pom1): enables, IDA PMID:11230130; EXP (has input cdr2; part of negative regulation of G2/M transition of mitotic cell cycle) PMID:19474789; IMP (has input cdr2; part of negative regulation of G2/M transition of mitotic cell cycle) PMID:19474792; IMP (has input cdr2) PMID:19474792; 14 more
- ppk11 (PAK-like kinase Ppk11): enables, TAS PMID:15821139; IEA; IBA
- ppk18 (serine/threonine protein kinase Ppk18): enables, IDA (has input igo1; part of positive regulation of G2/M transition of mitotic cell cycle involved in cellular response to nitrogen starvation) PMID:26776736; IEA; IBA
- ppk27 (serine/threonine protein kinase Ppk27): enables, TAS PMID:15821139; IEA
- ppk32 (serine/threonine protein kinase Ppk32): enables, TAS PMID:15821139
- ppk8 (serine/threonine protein kinase Ppk8): enables, IEA; ISS PMID:20404084
- prp4 (serine/threonine protein kinase Prp4): enables, IDA (has input prp1; part of mRNA splicing, via spliceosome) PMID:11252721; IEA; IBA
- rad3 (ATR checkpoint kinase Rad3): enables, IDA (has input chk1) PMID:10512862; IDA (has input cds1; part of mitotic DNA replication checkpoint signaling) PMID:11313465; IDA (has input chk1; part of mitotic G2 DNA damage checkpoint signaling) PMID:11553781; IDA (has input mrc1) PMID:14585996; 8 more
- sck1 (serine/threonine protein kinase S6K family Sck1): enables, IMP (has input gpa2; part of negative regulation of adenylate cyclase-activating glucose-activated G protein-coupled receptor signaling pathway) PMID:24297439; EXP (has input puf3; part of negative regulation of nuclear-transcribed mRNA poly(A) tail shortening) PMID:41184513; IEA; IBA
- sck2 (serine/threonine protein kinase S6K family Sck2): enables, IMP (has input ppk18; part of negative regulation of G2/M transition of mitotic cell cycle) PMID:26776736; IEA; IBA
- shk1 (PAK-like kinase Shk1): enables, IDA PMID:10593886; IDA (has input tea1) PMID:12764130; IDA (has input rga8) PMID:14506270; IDA (has input rlc1; part of negative regulation of mitotic actomyosin contractile ring contraction) PMID:19029336; 5 more
- shk2 (PAK-like kinase Shk2): enables, IDA PMID:9660818; IEA; IBA
- sid1 (PAK-like GC kinase Sid1): enables, IMP (occurs in mitotic spindle pole body; part of septation initiation signaling) PMID:10775265; IDA (part of septation initiation signaling) PMID:11384993; IEA; IBA
- sid2 (serine/threonine protein kinase (NDR family) Sid2): enables, EXP (occurs in mitotic spindle pole body; part of septation initiation signaling) PMID:10459013; EXP PMID:10837231; IDA (has input clp1) PMID:18951025; IDA (has input cdc11; occurs in mitotic spindle pole body; part of septation initiation signaling) PMID:22419817; 15 more
- srk1 (MAPK-activated protein kinase Srk1): enables, IDA (happens during cellular response to salt stress; has input cdc25; part of negative regulation of G2/M transition of mitotic cell cycle) PMID:15629716; IDA (has input srk1) PMID:15629716; IDA (happens during cellular hyperosmotic salinity response; has input cdc25; part of negative regulation of G2/M transition of mitotic cell cycle) PMID:18272791; IDA (has input srk1) PMID:18272791; 2 more
- ssp1 (calcium/calmodulin-dependent (CaMKK) protein kinase Ssp1): enables, IMP (happens during cellular response to nitrogen starvation; has input ssp2; occurs in cytoplasm; part of positive regulation of cell cycle switching, mitotic to meiotic cell cycle) PMID:22375066; IDA (has input cdr2; part of positive regulation of G2/M transition of mitotic cell cycle) PMID:24508166; IGI with ssp2 (part of negative regulation of TORC1 signaling) PMID:25639242; IMP (happens during cellular hyperosmotic salinity response; has input ssp2; part of CAMKK-AMPK signaling cascade) PMID:28515144; 3 more
- ssp2 (AMP-activated serine/threonine-protein kinase catalytic subunit Ssp2): enables, IMP (happens during cellular response to glucose starvation; has input scr1; part of positive regulation of transcription by RNA polymerase II) PMID:22140232; EXP (happens during cellular response to nitrogen starvation; occurs in nucleus; part of positive regulation of cell cycle switching, mitotic to meiotic cell cycle) PMID:22375066; EXP (happens during cellular response to glucose starvation; occurs in nucleus; part of regulation of cell cycle switching, mitotic to meiotic cell cycle) PMID:22375066; IDA (happens during cellular response to nitrogen starvation; part of regulation of extent of cell growth; part of negative regulation of TORC1 signaling) PMID:25639242; 2 more
- tel1 (ATM checkpoint kinase): enables, IDA (has input mrc1) PMID:14585996; IMP (has input rad9) PMID:15155581; IDA (happens during meiotic interphase; has input mek1; part of positive regulation of initiation of premeiotic DNA replication) PMID:21084840; IEA; 1 more
- tor1 (TORC2 serine/threonine protein kinase Tor1): enables, IMP (has input gad8) PMID:12805221; IDA (has input gad8) PMID:24247430; IDA (happens during cellular response to glucose stimulus; has input gad8) PMID:24928510; IMP (has input gad8) PMID:28264193; 2 more
- tor2 (TORC1 serine/threonine protein kinase Tor2): enables, IDA PMID:22645648; IDA (has input sck1) PMID:22976295; IDA (has input sck2) PMID:22976295; IDA (has input psk1; part of positive regulation of cytoplasmic translation) PMID:22976295; 7 more
- wee1 (protein kinase Wee1): enables, IDA PMID:1372994; IDA (has input wee1) PMID:7681363; IDA (has input wee1) PMID:8256510; IDA (has input cdc2; part of mitotic G2 DNA damage checkpoint signaling) PMID:9034337

Genes annotated directly: enables, IEA; IBA (30):
- bud32 (serine/threonine protein kinase)
- cdk11 (Cdk11-cyclinL compex kinase subunit Cdk11)
- cek1 (serine/threonine protein kinase Cek1)
- gsk31 (serine/threonine protein kinase Gsk31)
- hal4 (serine/threonine protein kinase Hal4)
- ksp1 (serine/threonine protein kinase Ksp1)
- mde3 (serine/threonine protein kinase Mde3)
- mug27 (protein kinase Mug27/Slk1)
- nnk1 (serine/threonine protein kinase Nnk1)
- pck2 (protein kinase C Pck2)
- pdk1 (serine/threonine protein kinase Ppk21/Pdk1)
- pit1 (serine/threonine protein kinase Pit1)
- pom2 (DYRK family protein kinase Pom2)
- ppk1 (serine/threonine protein kinase Ppk1)
- ppk13 (serine/threonine protein kinase Ppk13)
- ppk14 (serine/threonine protein kinase Ppk14)
- ppk15 (serine/threonine protein kinase Ppk15)
- ppk16 (serine/threonine protein kinase Ppk16)
- ppk22 (serine/threonine protein kinase Ppk22)
- ppk24 (serine/threonine protein kinase Ppk24)
- ppk25 (serine/threonine protein kinase Ppk25)
- ppk29 (Ark1/Prk1 family protein kinase Ppk29)
- ppk30 (Ark1/Prk1 family protein kinase Ppk30)
- ppk31 (serine/threonine protein kinase Ppk31)
- ppk33 (serine/threonine protein kinase Ppk33)
- ppk6 (serine/threonine protein kinase Ppk6)
- psk1 (serine/threonine protein kinase S6K family Psk1)
- rio1 (RIO family protein kinase)
- spo4 (serine/threonine protein kinase (DDK family) Spo4)
- vps15 (serine/threonine protein kinase Vps15)

Genes annotated directly: enables, IBA (6):
ppk9, mkh1, sty1, cmk2, ppk38, spk1

Genes annotated directly: enables, IEA (6):
rio2 hri2 gcn2 mik1 hrk1 hri1

Shown not to apply (1):
- mug51: enables, IBA

Complexes and other annotated entities (10):
- Atg1/ULK1 protein kinase complex: enables, NAS PMID:34499173
- ATR-ATRIP DNA damage-sensing kinase complex: enables, NAS PMID:10559981
- Casein kinase II, ckb1 variant: enables, NAS PMID:25410910
- Casein kinase II, ckb2 variant: enables, NAS PMID:25410910
- Cdr2 medial cortical node complex: enables, NAS PMID:34958661
- DBF4-dependent hsk1 kinase complex: enables, IDA PMID:10409743
- SID2-MOB1 protein kinase complex: enables, IDA PMID:15060149
- spo4-spo6 meiosis-specific protein kinase complex: enables, IDA PMID:11739743
- TORC1 serine/threonine protein kinase complex: enables, NAS PMID:18076573
- TORC2 serine/threonine protein kinase complex: enables, NAS PMID:22645648

Further genes annotated to more specific terms (10):
win1, wis4, prp40, lsk1, cmk1, pef1, byr2, pmk1, srb10, pkp1

Identifier: GO:0004674
Parent terms: is a protein kinase activity
Child terms with annotated genes: calcium/calmodulin-dependent protein kinase activity (3); cyclic nucleotide-dependent protein kinase activity (1); cyclin-dependent protein serine/threonine kinase activity (8); eukaryotic translation initiation factor 2alpha kinase activity (3); diacylglycerol-dependent serine/threonine kinase activity (2); MAP kinase activity (3); MAP kinase kinase kinase activity (4); ribosomal protein S6 kinase activity (1); pyruvate dehydrogenase (acetyl-transferring) kinase activity (1); RNA polymerase II CTD heptapeptide repeat kinase activity (6); histone H3S10 kinase activity (1); histone H3T3 kinase activity (1)
